XPA (XPA, DNA damage recognition and repair factor)
Homo sapiens, ChEA3 tissue library, colon

Content: genes co-expressed with the factor in samples of this tissue

Co-expressed genes (300):
PFDN4, CDK8, ARL14EP, ZNF572, PDCD5, ACTL6A, POLR2K, TXN, SDHAF3, CHCHD3, LIN7C, SSBP1, RPS26, NOL11, VPS29, POLR3F, SVIP, LSM6, ANAPC10, GTPBP8, RPP30, FKBP3, UBE2V2, ZNF449, RPAP3,
FAM133B, POMP, C19orf33, MAGOHB, PRMT3, EEF1E1, CKS1B, IFT46, HSPA9, RP11-578F21.1, GLRX2, PDCD10, HDAC2, DUS4L, IMMP2L, TTC17, SFT2D1, TMEM237, MIX23, EIF3B, ZNF138, PIBF1, EFCAB7, EXOSC8, SARNP,
H4C5, CNIH4, RPL27A, PRPF40A, WDR70, RP1-34B20.21, MRPS10, CCDC33, PARL, MRPL33, DCUN1D5, C11orf98, SEC61G, RP11-277P12.6, NSUN2, ACTN4, TPM3, POT1, C1D, SYNGR4, TMEM243, XRCC4, GPR152, DNAJC19, TMEM126B,
HIKESHI, JSRP1, CDKN2A, PAIP1, IFT74, DCUN1D1, CHCHD6, RIBC1, E2F6, RPL23, RAD51B, EMC2, OSGEPL1, FRG1, IRX2-DT, SEM1, PTRH2, PSMA4, TBCA, MRPL1, SNRNP27, PLRG1, HNRNPA1P21, UBE2T, THUMPD2,
ACYP1, ERGIC2, NDC80, NELFCD, OLA1, ENY2, VRK2, ATPSCKMT, CWC22, RAD51AP1, DYNLRB1, CHLSN, SAMD12, SUV39H2, HACL1, RPL34, GAR1, ZNG1F, GJB7, CETN2, METTL5, CTD-3105H18.16, PCNP, MRPL57, CDC26,
WBP4, TIMM9, RPP40, RWDD2B, WDR33, BRIX1, COMMD6, ANKRD49, PUM3, MTHFD1, UBE2C, SKP1, SDAD1, THAP8, CCNT2, CAMTA1, METTL15, PDCL3, ZW10, G3BP1, SLF1, AKIP1, LCE1E, BLOC1S5, CPSF3,
HNRNPC, CCDC82, GCFC2, RPS6KC1, ATP6V1B1, CENPQ, RP11-1012A1.4, MSANTD4, PBDC1, RDM1, ARLN, FGFR1OP2, HNRNPA1P55, TATDN1, MYNN, EIF3F, GMCL1, NIF3L1, POLR2D, FERRY3, TMEM18, SYT8, MED7, MRPL15, THAP10,
MRPL36, ENOX2, NUDCD1, NOL8, RP11-1134I14.2, GTF2E1, THYN1, ASPHD1, MRFAP1L1, RPS13, PSMD2, GPR19, TIMM8A, RP11-315D16.2, ATAD2, AKAP7, EIF3J, SNRPB2, UQCC6, ORC5, NSDHL, RP11-474G23.1, MND1, ZNF852, CHAC2,
OGFOD1, H4C8, CENPN, NDC1, MTNAP1, ARB2A, ORC3, ACP1, RBM34, TMLHE, BBS4, CENPU, HMGN2P4, HNRNPA3P3, ZNF148, COX20, C8orf44-SGK3, SRP14, EXOSC3, DHCR7, RABGAP1, NUDC, RNF216, SAAL1, PHB1,
ZNF607, TCAIM, MORN2, RHEB, PSMD4, XTBD1, MED21, FAM185A, CAMLG, MAGOH, TRMT13, CTPS1, RIT1, ADRM1, LRRC40, GPN3, RPP38, MSL3B, COXFA4L2, RP11-446E24.4, ARMCX5, CDC37L1, EXOSC1, ATP5PF, POC5,
MRPL11, SLC39A10, KLRC3, CHCHD7, VPS33A, HIBADH, KIAA1586, PRIM1, IPO11, CLPB, SOCS4, INTS13, LCN2, AADACP1, PPIG, PCNA, POLR1C, ARL3, DARS1, TEX30, CENPS-CORT, COX6C, JADE3, CALB2, TDRKH,
GLMN, MRPL46, MRPS30, PSMG1, MRPL21, BCCIP, SPRTN, SNX5P1, IFTAP, RELL2, UQCRB, AIMP2, RP11-449H3.3, SF3A3, ARL6IP6, IQCB1, MLF1, ZNF547, TRMO, NMUR2, SAMD10, DUSP12, STAU2, IFT25, DMAC1
